Cell type: Enteroendocrine cell, Small intestine
Species: Mus musculus
Database: CellMarker 2.0
Cell Ontology: CL:0000164
Papers: Enteroendocrine cells are specifically marked by cell surface expression of claudin-4 in mouse small intestine. PloS one 2014 (PMID 24603700) | A single-cell survey of the small intestinal epithelium. Nature 2017 (PMID 29144463)
Tissue: Small intestine
Condition: normal

Marker genes (41):
- Anxa6 (annexin A6): single-cell sequencing (PMID 29144463)
- Aplp1 (amyloid beta precursor like protein 1): single-cell sequencing (PMID 29144463)
- Bex2 (brain expressed X-linked 2): single-cell sequencing (PMID 29144463)
- Bex3 (brain expressed X-linked 3): reported as Ngfrap1; single-cell sequencing (PMID 29144463)
- Cacna2d1 (calcium channel, voltage-dependent, alpha2/delta subunit 1): single-cell sequencing (PMID 29144463)
- Cck (cholecystokinin): single-cell sequencing (PMID 29144463)
- Celf3 (CUGBP, Elav-like family member 3): single-cell sequencing (PMID 29144463)
- Cfap144 (cilia and flagella associated protein 144): single-cell sequencing (PMID 29144463)
- Chgb (chromogranin B): single-cell sequencing (PMID 29144463)
- Claudin-4: experiment (PMID 24603700)
- Cnot6l (CCR4-NOT transcription complex, subunit 6-like): single-cell sequencing (PMID 29144463)
- Cplx2 (complexin 2): single-cell sequencing (PMID 29144463)
- Fabp5 (fatty acid binding protein 5, epidermal): single-cell sequencing (PMID 29144463)
- Fev (FEV transcription factor, ETS family member): single-cell sequencing (PMID 29144463)
- Gfra3 (glial cell line derived neurotrophic factor family receptor alpha 3): single-cell sequencing (PMID 29144463)
- Gng4 (guanine nucleotide binding protein (G protein), gamma 4): single-cell sequencing (PMID 29144463)
- Gpx3 (glutathione peroxidase 3): single-cell sequencing (PMID 29144463)
- Insm1 (insulinoma-associated 1): single-cell sequencing (PMID 29144463)
- Isl1 (ISL1 transcription factor, LIM/homeodomain): single-cell sequencing (PMID 29144463)
- Maged1 (MAGE family member D1): single-cell sequencing (PMID 29144463)
- Neurod1 (neurogenic differentiation 1): single-cell sequencing (PMID 29144463)
- Neurog3 (neurogenin 3): single-cell sequencing (PMID 29144463)
- Nkx2-2 (NK2 homeobox 2): single-cell sequencing (PMID 29144463)
- Olfm1 (olfactomedin 1): single-cell sequencing (PMID 29144463)
- Pax6 (paired box 6): single-cell sequencing (PMID 29144463)
- Pcsk1 (proprotein convertase subtilisin/kexin type 1): single-cell sequencing (PMID 29144463)
- Pcsk1n (proprotein convertase subtilisin/kexin type 1 inhibitor): single-cell sequencing (PMID 29144463)
- Prnp (prion protein): single-cell sequencing (PMID 29144463)
- Resp18 (regulated endocrine-specific protein 18): single-cell sequencing (PMID 29144463)
- Riiad1 (regulatory subunit of type II PKA R-subunit (RIIa) domain containing 1): single-cell sequencing (PMID 29144463)
- Rimbp2 (RIMS binding protein 2): single-cell sequencing (PMID 29144463)
- Rph3al (rabphilin 3A-like (without C2 domains)): single-cell sequencing (PMID 29144463)
- Scg3 (secretogranin III): single-cell sequencing (PMID 29144463)
- Scg5 (secretogranin V): single-cell sequencing (PMID 29144463)
- Scgn (secretagogin, EF-hand calcium binding protein): single-cell sequencing (PMID 29144463)
- Slc39a2 (solute carrier family 39 (zinc transporter), member 2): single-cell sequencing (PMID 29144463)
- Tac1 (tachykinin 1): single-cell sequencing (PMID 29144463)
- Tox3 (TOX high mobility group box family member 3): single-cell sequencing (PMID 29144463)
- Trp53i11 (transformation related protein 53 inducible protein 11): single-cell sequencing (PMID 29144463)
- Vim (vimentin): single-cell sequencing (PMID 29144463)
- Vwa5b2 (von Willebrand factor A domain containing 5B2): single-cell sequencing (PMID 29144463)
